# Nkx2-3 (NK2 homeobox 3)

Organism: Mus musculus
Source: TFLink, small- and large-scale evidence

Targets (1):
Madcam1
